abnormal tendon morphology
Mus musculus, Mouse Genome Informatics, Mammalian Phenotype annotations of single-gene genotypes

any structural anomaly of the fibrous bands or cords of connective tissue at the ends of muscle fibers that attach muscles to bones and other structures

Identifier: MP:0005503
Parent terms: is a abnormal muscle morphology; is a abnormal skeleton morphology
Child terms with annotated genes: calcified tendon (6); abnormal tendon collagen fibril morphology (7); abnormal diaphragm central tendon morphology (4); abnormal calcaneal tendon morphology (3); abnormal tendon sheath morphology (2); abnormal tendon cell morphology (1)

Genes whose perturbation gives this phenotype (19):
- Fbn1 (fibrillin 1): Fbn1<Tsk>/Fbn1<+> PMID:176891; Fbn1<tm1.2Lysa>/Fbn1<tm1.2Lysa> PMID:20529844; Fbn1<tm1.2Lysa>/Fbn1<+> PMID:20529844
- Ank (progressive ankylosis): Ank<ank>/Ank<ank> PMID:7276519
- Dcn (decorin): Dcn<tm1Ioz>/Dcn<tm1Ioz> PMID:9024701; Dcn<tm1Ioz>/Dcn<tm1Ioz> PMID:12102052
- Pax9 (paired box 9): Pax9<tm1Rbal>/Pax9<tm1Rbal> PMID:9732271
- Pcolce (procollagen C-endopeptidase enhancer protein): Pcolce<tm1Dgr>/Pcolce<tm1Dgr> PMID:16354695
- Ptch1 (patched 1): Ptch1<mes>/Ptch1<mes>
- Mkx (mohawk homeobox): Mkx<tm1Asah>/Mkx<tm1Asah> PMID:20498044; Mkx<tm1.1Asah>/Mkx<tm1.1Asah> PMID:20498044; Mkx<tm1Miu>/Mkx<tm1Miu> PMID:21254332; 1 more
- Fmod (fibromodulin): Fmod<tm1Aol>/Fmod<tm1Aol> PMID:11076963; Fmod<tm1Aol>/Fmod<tm1Aol> PMID:10092650; Fmod<tm1Aol>/Fmod<+> PMID:10092650
- Scx (scleraxis scleraxis bHLH transcription factor): Scx<tm1.1Stzr>/Scx<tm1.1Stzr> PMID:17567668
- Thbs2 (thrombospondin 2): Thbs2<tm1Bst>/Thbs2<tm1Bst> PMID:9442117
- Lum (lumican): Lum<tm1Chak>/Lum<tm1Chak> PMID:11076963
- Plod2 (procollagen lysine, 2-oxoglutarate 5-dioxygenase 2): Plod2<tm1.1Krako>/Plod2<tm1.1Krako> PMID:39088537
- Tnmd (tenomodulin): Tnmd<tm1Ref>/Tnmd<tm1Ref> PMID:15632070
- Ids (iduronate 2-sulfatase): Ids<tm1Muen>/Y PMID:17876721
- Comp (cartilage oligomeric matrix protein): Comp<tm1Mbri>/Comp<tm1Mbri> PMID:19808781
- Col1a2 (collagen, type I, alpha 2): Col1a2<oim>/Col1a2<oim> PMID:12206762
- Col6a3 (collagen, type VI, alpha 3): Col6a3<tm2.1Chu>/Col6a3<tm2.1Chu> PMID:24563484; Col6a3<tm2.1Chu>/Col6a3<+> PMID:24563484
- P3h1 (prolyl 3-hydroxylase 1): P3h1<tm1Dgen>/P3h1<tm1Dgen> PMID:20363744
- Col14a1 (collagen, type XIV, alpha 1): Col14a1<tm1Debi>/Col14a1<tm1Debi> PMID:19136672

Further genes annotated to more specific terms (13):
Adamts2, Atp7a, Bgn, Bmal1, Cibar1, Col1a1, Efemp2, Enpp1, Gata4, Kif7, Lox, Mecom, Slit3
